Pepper mottle virus: curated Gene Ontology annotations
Source: UniProt-GOA
Evidence codes: ISS sequence or structural similarity

host cell cytoplasm (cellular component, GO:0030430)
- P07993 (Genome polyprotein): located in, ISS
